Organism: Homo sapiens
Source: PanglaoDB
Organ: GI tract
Germ layer: Endoderm

Canonical markers (33):
POU2F3 CAMK2B KLF6 IL25 ASIC5 PTPRC SUCNR1 PLCB2 ALOX5 TAS1R3 CDHR2 TRPM5 FFAR3 PTGS1 IRF7 GNAT3 GNG13 IL17RB NREP IL13RA1 FABP1 DCLK1 SOX9 ESPN RAC2
DRD3 ATOH1 AVIL RGS2 GFI1B TSLP IRAG2 KLF3

Cell type: Tuft cells
